Gene list: ribosome biogenesis (GO:0042254)
Species: Caenorhabditis elegans
Database: WormEnrichr library GO Biological Process GeneRIF
Set type: genes linked to the term through PubMed papers that mention both

Genes (14):
dao-5, cep-1, pro-3, nst-1, tcer-1, ncl-1, lin-35, fib-1, rbd-1, pro-1, let-7, nog-1, pro-2, daf-16
